Sufu
Mus musculus, miEAA, miRTarBase mature

microRNAs (2):
- mmu-miR-340-5p
- mmu-miR-9-5p
